# abnormal hearing physiology

Organism: Mus musculus
Source: Mouse Genome Informatics, Mammalian Phenotype annotations of single-gene genotypes
Further genes annotated only to more specific terms: 674

any functional anomaly in the ability to perceive auditory stimuli

Genes whose perturbation gives this phenotype (27):
- Tyrp1 (tyrosinase-related protein 1): Tyrp1<B-lt>/Tyrp1<B-lt> PMID:8248019; Tyrp1<B-lt>/Tyrp1<+> PMID:8248019
- Gas2 (growth arrest specific 2): Gas2<tm1a(EUCOMM)Hmgu>/Gas2<tm1a(EUCOMM)Hmgu> PMID:33964205
- Dnah5 (dynein, axonemal, heavy chain 5): Dnah5<Tg1Htz>/Dnah5<Tg1Htz> PMID:11912187
- Adnp (activity-dependent neuroprotective protein): Adnp<em1Goz>/Adnp<+> PMID:34865853
- Ap3d1 (adaptor-related protein complex 3, delta 1 subunit): Ap3d1<mh>/Ap3d1<mh> PMID:4448900
- Myo7a (myosin VIIA): Myo7a<26SB>/Myo7a<26SB> PMID:9680294; Myo7a<3336SB>/Myo7a<3336SB> PMID:9680294; Myo7a<4494SB>/Myo7a<4494SB> PMID:9680294; 1 more
- Tecta (tectorin alpha): Tecta<tm1Gpr>/Tecta<tm1Gpr> PMID:11087000; Tecta<tm2Gpr>/Tecta<+> PMID:15995703
- Kcna1 (potassium voltage-gated channel, shaker-related subfamily, member 1): Kcna1<mceph>/Kcna1<mceph> PMID:17250763; Kcna1<tm1Tem>/Kcna1<tm1Tem> PMID:17250763
- Mdk (midkine): Mdk<tm1Tmu>/Mdk<tm1Tmu> PMID:16619002
- Slc12a2 (solute carrier family 12, member 2): Slc12a2<tm1Bhk>/Slc12a2<tm1Bhk> PMID:10683373; Slc12a2<tm2Bhk>/Slc12a2<tm2Bhk> PMID:10683373
- Cib2 (calcium and integrin binding family member 2): Cib2<tm1.1Aela>/Cib2<tm1.1Aela> PMID:29084757
- Cdh23 (cadherin related 23 (otocadherin)): Cdh23<sals>/Cdh23<sals> PMID:19270079
- Mitf (melanogenesis associated transcription factor): Mitf<mi-bw>/Mitf<mi-bw> PMID:7852195
- Lrp2 (low density lipoprotein receptor-related protein 2): Lrp2<tm1Her>/Lrp2<tm1Her> PMID:17846082
- Tmc1 (transmembrane channel-like gene family 1): Tmc1<dn>/Tmc1<dn> PMID:1728569; Tmc1<dn>/Tmc1<dn> PMID:7719036
- Atp2b2 (ATPase, Ca++ transporting, plasma membrane 2): Atp2b2<dfw-i5>/Atp2b2<dfw-i5> PMID:23792079
- Rpl38 (ribosomal protein L38): Rpl38<Ts>/Rpl38<+> PMID:21062742
- Mecp2 (methyl CpG binding protein 2): Mecp2<tm1.1Bird>/Y PMID:11242117; Mecp2<tm1.1Bird>/Mecp2<tm1.1Bird> PMID:11242117
- tmm: tmm/tmm PMID:22455839
- Gdf6 (growth differentiation factor 6): Gdf6<tm1Lex>/Gdf6<tm1Lex>
- Baiap2l2 (BAI1-associated protein 2-like 2): Baiap2l2<em1Pgg>/Baiap2l2<em1Pgg> PMID:33151556
- sy (shaker-with-syndactylism deletion region): sy/sy PMID:14061956
- Tub (TUB bipartite transcription factor): Tub<tub>/Tub<tub> PMID:8606774
- Nr2f1 (nuclear receptor subfamily 2, group F, member 1): Nr2f1<tm1Mjts>/Nr2f1<tm1Mjts> PMID:10624948
- Ptn (pleiotrophin): Ptn<tm1Tmu>/Ptn<tm1Tmu> PMID:16619002
- Ednrb (endothelin receptor type B): Ednrb<WS4>/Ednrb<WS4> PMID:11773966
- Ckmt1 (creatine kinase, mitochondrial 1, ubiquitous): Ckmt1<tm2Bew>/Ckmt1<tm2Bew> PMID:14977190

Identifier: MP:0001963
Synonyms: abnormal auditory perception; abnormal auditory physiology; ears: auditory defects/deafness
Parent terms: is a abnormal ear physiology
Child terms with annotated genes: impaired hearing (280); abnormal susceptibility to hearing loss (41); abnormal hearing electrophysiology (626); abnormal otoacoustic response (84)
